Gene list: ADH1A
Species: Homo sapiens
Database: Harmonizome dataset Pathway Commons Protein-Protein Interactions
Description: alcohol dehydrogenase 1A (class I), alpha polypeptide. This gene encodes a member of the alcohol dehydrogenase family. The encoded protein is the alpha subunit of class I alcohol dehydrogenase, which consists of several homo- and heterodimers of alpha, beta and gamma subunits. Alcohol dehydrogenases catalyze the oxidation of alcohols to aldehydes. This gene is active in the liver in early fetal life but only weakly active in adult liver. This gene is found in a cluster with six additional alcohol dehydrogenase genes, including those encoding the beta and gamma subunits, on the long arm of chromosome 4. Mutations in this gene may contribute to variation in certain personality traits and substance dependence. [provided by RefSeq, Nov 2010] (NCBI Entrez Gene Database, 124)
Link: http://www.ncbi.nlm.nih.gov/gene/124
Set type: interacting protein
Association: protein-protein associations from low-throughput or high-throughput protein-protein interaction data
Measurement: association by data aggregation

Genes (4):
- CSNK2A2 (casein kinase 2 alpha 2)
- ONECUT1 (one cut homeobox 1)
- HNF1A (HNF1 homeobox A)
- HADH (hydroxyacyl-CoA dehydrogenase)
